Gene set: GOBP_ADENYLATE_CYCLASE_ACTIVATING_DOPAMINE_RECEPTOR_SIGNALING_PATHWAY
Species: Mus musculus
Database: MSigDB 2026.2.Mm, GO biological process
Description: adenylate cyclase-activating dopamine receptor signaling pathway
Exact source: GO:0007191

Members (12):
Drd5 Gnas Ptger1 Gnal Adcy5 Taar1 Gm527 Drd3 Drd1 Adcy6 Nherf1 Oprm1
